Gene set: Metacarpals 4 and 5 fusion
Species: Homo sapiens
Database: Enrichr library Rare Diseases AutoRIF ARCHS4 Predictions
Set type: genes associated with a disease
Resource: https://amp.pharm.mssm.edu/geneshot/

Genes (200):
AGAP1, AKT3, SALL1, SOX2, WSCD1, PGAP1, LRP4, LRIG1, PTPN14, QKI, ARHGAP35, FAT4, PTGFRN, DCHS1, SOX9, PTPRZ1, DSEL, GPSM1, TTYH1, ATP1B2, RGMA, SPTAN1, TYRO3, BOC, AMOTL1,
MEGF8, CSPG5, SRGAP3, APBB2, SDC3, ZSCAN18, FOXG1, NCAN, NTN1, CTNND2, GAS1, MAGED4B, PRRC2B, MYH10, DCLK2, SMOC1, ADGRB2, SASH1, ROBO1, DPYSL5, B4GALNT4, ETV1, ADGRL3, MPDZ, B3GAT1,
FZD2, FOXC1, TMEM47, MID1, EFNB1, FABP7, EFNB2, PLPP3, FZD3, FAT3, PTPN13, JAG1, MACF1, GPC1, CSNK1E, CLIP3, SCRN1, FLRT2, DYNC1LI2, KIF1B, WASF3, KIRREL1, VANGL2, PHLPP1, EXOC6B,
ZNF532, DAB2IP, NR2F1, CKB, EFS, COL4A5, ARHGEF12, ARHGEF4, C14orf132, MEGF10, SOX21, SEPTIN3, EPHA7, GALNT16, PHLDB1, CNTFR, ANK2, GLI2, SHC3, MARCKSL1, TLN2, WDFY3, NEO1, MAP2, AUTS2,
NLGN2, CHD7, NFATC4, PLEKHG5, DSC3, ZNF462, FGFBP3, ENAH, POU3F2, DYNC1H1, TEAD1, AFDN, KAZN, CDH2, DDR1, CELSR2, TSPAN5, DOCK7, NCKAP1, DTX4, RFX4, CLASP1, CORO2B, DIP2C, TAOK1,
ZNF704, NF1, FGFR1, PCDH18, MN1, LRP6, PLXNA1, SYT11, PCDH19, CASK, GLI3, EML1, COL4A6, TSPAN11, ENC1, SLITRK2, ADGRL2, PCDHGC3, CADM4, ZNF423, DLG5, SH3PXD2B, EPHB2, LLGL1, ZCCHC24,
ARNT2, ZBTB20, TENM3, KIAA1549, FAM168A, SDK2, ILDR2, SRGAP1, NOVA2, ARHGAP21, DOCK1, ABI2, TANC2, NPAS3, SPAG9, GREB1L, PTPRD, CHST3, PTPN21, PTPRS, CACNG7, BMPR1A, ZFHX4, HIP1, SKIDA1,
DST, SCRG1, SACS, EXTL3, STOX2, POU3F3, EPN2, CACHD1, CDC42BPB, SLIT2, SEPTIN11, SMO, GPM6B, LRRN1, SLIT1, NOTCH3, SNCAIP, PTPRK, CAMSAP2, CREB5, PTCH1, PYGO1, TENM4, MTCL2, RASAL2
